protein localization to nuclear inner membrane
Mus musculus, Gene Ontology annotations

A process in which a protein is transported to, or maintained in, a location within the nuclear inner membrane.

Identifier: GO:0036228
Parent terms: is a protein localization to membrane; is a protein localization to nuclear envelope
Aspect: biological process
Evidence codes: IBA biological aspect of ancestor; IEA electronic annotation; ISO sequence orthology; ISS sequence or structural similarity

Genes annotated directly (4):
- Grm5 (glutamate receptor, metabotropic 5): involved in, ISO
- Nup155 (nucleoporin 155): involved in, IBA
- Nup54 (nucleoporin 54): involved in, IBA
- Tmem147 (transmembrane protein 147): involved in, ISS; IEA; ISO
